Gene set: PMC9301135-DataSheet1.xlsx-down Matrisome Genes TF pert-Unnamed 10
Species: Homo sapiens
Database: Enrichr library Rummagene signatures
Study: PMC9301135
Set type: gene sets mined from supplementary tables of open-access papers
Resource: https://rummagene.com/

Labelled down (17):
LAMB1, ADAMTSL5, S100A1, FSTL1, PLXNA2, CTSE, EGLN3, FGL2, CTSO, IGFBP4, SEMA5B, FGB, SEMA3A, EMID1, PLOD2, P3H3, HMCN1
